Organism: Homo sapiens
Source: Probes & Drugs

Targets (4):
- ALOX15 (arachidonate 15-lipoxygenase): biochemical pActivity 4.7
- GAA (alpha glucosidase): biochemical pActivity 5.05
- HSD17B10 (hydroxysteroid 17-beta dehydrogenase 10): biochemical pActivity 4.6
- PKM (pyruvate kinase M1/2): biochemical pActivity 5.4

Compound: N-(5-acetamidothiophen-2-yl)acetamide
